microRNA set: modulation by host of viral process (GO:0044788)
Species: Homo sapiens
Database: miEAA, GO Annotations indirect mature

microRNAs (116):
- hsa-miR-574-5p
- hsa-miR-138-5p
- hsa-miR-326
- hsa-miR-330-3p
- hsa-miR-942-5p
- hsa-miR-519d-5p
- hsa-miR-4455
- hsa-miR-144-5p
- hsa-miR-324-3p
- hsa-miR-190a-3p
- hsa-miR-124-3p
- hsa-miR-29b-3p
- hsa-miR-30e-5p
- hsa-miR-203a-3p
- hsa-miR-6776-5p
- hsa-miR-93-5p
- hsa-miR-15b-5p
- hsa-miR-6838-5p
- hsa-miR-1303
- hsa-miR-423-3p
- hsa-miR-1264
- hsa-miR-10a-5p
- hsa-miR-3152-3p
- hsa-miR-107
- hsa-miR-1277-5p
- hsa-miR-130b-3p
- hsa-miR-5682
- hsa-miR-130a-3p
- hsa-miR-877-3p
- hsa-miR-192-5p
- hsa-miR-4495
- hsa-miR-6740-3p
- hsa-miR-92a-3p
- hsa-miR-608
- hsa-miR-15a-5p
- hsa-miR-6867-5p
- hsa-miR-30c-5p
- hsa-miR-1207-3p
- hsa-miR-4314
- hsa-miR-142-3p
- hsa-miR-29a-3p
- hsa-miR-224-5p
- hsa-miR-15b-3p
- hsa-miR-18a-5p
- hsa-miR-195-5p
- hsa-miR-4774-3p
- hsa-miR-20b-5p
- hsa-miR-1-3p
- hsa-miR-197-3p
- hsa-miR-30a-5p
- hsa-miR-375-3p
- hsa-miR-130b-5p
- hsa-miR-511-3p
- hsa-miR-615-3p
- hsa-miR-135a-5p
- hsa-miR-133a-3p
- hsa-miR-101-3p
- hsa-miR-3182
- hsa-miR-744-5p
- hsa-miR-20a-5p
- hsa-miR-380-3p
- hsa-miR-379-3p
- hsa-miR-92b-3p
- hsa-miR-486-3p
- hsa-miR-625-3p
- hsa-miR-5011-5p
- hsa-miR-585-5p
- hsa-miR-29c-3p
- hsa-miR-335-5p
- hsa-miR-331-3p
- hsa-miR-222-3p
- hsa-miR-200b-3p
- hsa-miR-17-5p
- hsa-miR-16-5p
- hsa-miR-519e-5p
- hsa-miR-30d-5p
- hsa-miR-6861-5p
- hsa-miR-10b-5p
- hsa-miR-484
- hsa-miR-204-5p
- hsa-miR-509-3p
- hsa-miR-1268a
- hsa-miR-137-3p
- hsa-miR-4668-3p
- hsa-miR-133b
- hsa-miR-5007-3p
- hsa-miR-21-3p
- hsa-miR-196a-5p
- hsa-miR-26a-5p
- hsa-miR-6771-3p
- hsa-miR-424-5p
- hsa-miR-216a-5p
- hsa-miR-5695
- hsa-miR-193b-3p
- hsa-miR-106b-5p
- hsa-miR-185-5p
- hsa-miR-30b-5p
- hsa-miR-139-5p
- hsa-miR-451a
- hsa-miR-515-5p
- hsa-miR-186-5p
- hsa-miR-3650
- hsa-miR-33a-5p
- hsa-miR-532-5p
- hsa-miR-3914
- hsa-miR-122b-3p
- hsa-miR-4789-5p
- hsa-miR-200c-3p
- hsa-miR-411-3p
- hsa-miR-93-3p
- hsa-miR-2110
- hsa-miR-497-5p
- hsa-miR-27b-3p
- hsa-miR-519d-3p
- hsa-miR-218-5p
- hsa-miR-20a-3p
